Duxbl2 (double homeobox B-like 1)
Mus musculus, DoRothEA

Confidence scale: A (highest, curated) to E (lowest, predicted from motifs or co-expression)

Confidence C, positive mode of regulation (40):
- Adamts9 (ADAM metallopeptidase with thrombospondin type 1 motif 9)
- Ano4 (anoctamin 4)
- Atf7ip (activating transcription factor 7 interacting protein)
- Auts2 (autism susceptibility candidate 2)
- Ccdc171 (coiled-coil domain containing 171)
- Cd200r1 (CD200 receptor 1)
- Cd200r2 (Cd200 receptor 2)
- Cd200r3 (CD200 receptor 3)
- Cd200r4 (CD200 receptor 4)
- Cep290 (centrosomal protein 290)
- Cpeb3 (cytoplasmic polyadenylation element binding protein 3)
- Cxcl13 (C-X-C motif chemokine ligand 13)
- Dmd (dystrophin, muscular dystrophy)
- Eml5 (echinoderm microtubule associated protein like 5)
- Esrrg (estrogen-related receptor gamma)
- Exoc4 (exocyst complex component 4)
- Fbxl5 (F-box and leucine-rich repeat protein 5)
- Filip1l (filamin A interacting protein 1-like)
- Gtf2f1 (general transcription factor IIF, polypeptide 1)
- Ift81 (intraflagellar transport 81)
- Nnt (nicotinamide nucleotide transhydrogenase)
- Nrde2 (nrde-2 necessary for RNA interference, domain containing)
- Nup54 (nucleoporin 54)
- Palmd (palmdelphin)
- Pms1 (PMS1 homolog 1, mismatch repair system component)
- Prkch (protein kinase C, eta)
- Psen1 (presenilin 1)
- Rai14 (retinoic acid induced 14)
- Rbbp6 (retinoblastoma binding protein 6, ubiquitin ligase)
- Rhobtb3 (Rho-related BTB domain containing 3)
- Slc14a2 (solute carrier family 14 (urea transporter), member 2)
- Slc2a2 (solute carrier family 2 (facilitated glucose transporter), member 2)
- Stim2 (stromal interaction molecule 2)
- Sybu (syntabulin (syntaxin-interacting))
- Tapt1 (transmembrane anterior posterior transformation 1)
- Tmem131l (transmembrane 131 like)
- Tmtc1 (transmembrane and tetratricopeptide repeat containing 1)
- Usp3 (ubiquitin specific peptidase 3)
- Xirp2 (xin actin-binding repeat containing 2)
- Zeb2 (zinc finger E-box binding homeobox 2)
